Disease: median neuropathy
Species: Mus musculus
Database: Alliance of Genome Resources disease annotations
Description: Disease involving the median nerve, from its origin at the BRACHIAL PLEXUS to its termination in the hand. Clinical features include weakness of wrist and finger flexion, forearm pronation, thenar abduction, and loss of sensation over the lateral palm, first three fingers, and radial half of the ring finger. Common sites of injury include the elbow, where the nerve passes through the two heads of the pronator teres muscle (pronator syndrome) and in the carpal tunnel (CARPAL TUNNEL SYNDROME).
Identifier: DOID:571
Synonyms: Distal Medial Neuropathies; Distal Medial Neuropathy; Median Nerve Disease; Median Nerve Diseases; Median Nerve Neuralgia; Median Nerve Neuralgias
Parent terms: is a mononeuritis of upper limb and mononeuritis multiplex
Child terms with annotated genes: carpal tunnel syndrome (2)
Evidence codes: IEA electronic annotation

Associated genes (9):
- Egfr (epidermal growth factor receptor): marker via orthology, IEA based on Egfr (Rno)
- Erbb3 (erb-b2 receptor tyrosine kinase 3): marker via orthology, IEA based on Erbb3 (Rno)
- Npy (neuropeptide Y): marker via orthology, IEA based on Npy (Rno)
- Nrg1 (neuregulin 1): marker via orthology, IEA based on Nrg1 (Rno)
- Mt3 (metallothionein 3): marker via orthology, IEA based on Mt3 (Rno)
- Mt2 (metallothionein 2): marker via orthology, IEA based on Mt2 (Rno)
- Mt1 (metallothionein 1): marker via orthology, IEA based on Mt1a (Rno)
- Erbb4 (erb-b2 receptor tyrosine kinase 4): marker via orthology, IEA based on Erbb4 (Rno)
- Erbb2 (erb-b2 receptor tyrosine kinase 2): marker via orthology, IEA based on Erbb2 (Rno)

Further genes annotated to more specific terms (2):
Comp, Ttr
